S 28463
Homo sapiens, Harmonizome dataset CTD Gene-Chemical Interactions

Link: http://ctdbase.org/detail.go?type=chem&acc=C099445
Set type: chemical
Association: gene-chemical associations by manual literature curation
Measurement: association by literature curation

Genes (7):
- IFNG (interferon gamma)
- IL12A (interleukin 12A)
- IL12B (interleukin 12B)
- IL13 (interleukin 13)
- IL4 (interleukin 4)
- IL5 (interleukin 5)
- MYD88 (MYD88 innate immune signal transduction adaptor)
